# Klippel-Feil syndrome

Organism: Rattus norvegicus
Source: Rat Genome Database disease ontology annotations
Evidence codes: ISO sequence orthology

A physical disorder that is characterized by abnormal segmentation of the vertebra during fetal development which results in fusion located in cervical vertebra.

Genes annotated directly (7):
- Gdf6 (growth differentiation factor 6): ISO from CTD; ISO from CTD PMID:18425797; ISO from ClinVar PMID:19864492
- Kmt2a (lysine methyltransferase 2A): ISO from ClinVar PMID:25741868
- Lrrc8a (leucine rich repeat containing 8 VRAC subunit A): ISO from ClinVar PMID:25741868
- Meox1 (mesenchyme homeobox 1): ISO from CTD
- Myo18b (myosin XVIIIb): ISO from ClinVar PMID:25741868
- Tbx2 (T-box transcription factor 2): ISO from ClinVar PMID:25741868
- Ube2i (ubiquitin-conjugating enzyme E2I): ISO from ClinVar PMID:25741868

Further genes annotated to more specific terms (1):
Gdf3

Identifier: DOID:10426
Synonyms: autosomal dominant Klippel-Feil syndrome; autosomal recessive Klippel-Feil syndrome; cervical fusion syndrome; cervical vertebral fusion, autosomal dominant; Cervical vertebral fusion, autosomal recessive; congenital dystrophia brevicollis
Parent terms: is a spinal disease; is a physical disorder; is a dysostosis; is a syndrome; is a Musculoskeletal Abnormalities
Child terms with annotated genes: Klippel-Feil syndrome 1 (1); Klippel-Feil syndrome 2 (1); Klippel-Feil syndrome 3 (1); Klippel-Feil syndrome 4 (1)
